Gene list: GOBP_REGULATION_OF_CARDIOLIPIN_METABOLIC_PROCESS
Species: Mus musculus
Database: MSigDB 2026.2.Mm, GO biological process
Description: regulation of cardiolipin metabolic process
Exact source: GO:1900208

Members (5):
Dnajc19, Grpel2, Phb2, Spata18, Tafazzin
